Organism: Homo sapiens
Source: Enrichr library TargetScan microRNA 2017
Set type: predicted targets of a microRNA
Resource: http://www.targetscan.org/

Genes (813):
ORMDL1, EFNA2, CDS2, JDP2, PRDM12, ADAR, RBSN, EPN2, WDR20, LIMCH1, SLC29A1, C1orf116, PDRG1, PKMYT1, CSDC2, MECP2, LRPAP1, RCAN1, SRP68, MTFMT, LIFR, FBXL18, SLC25A6, RAB11FIP3, TRAPPC10,
RBM15B, MTMR10, TENT4B, BCL7A, ALX4, SERBP1, CACNB2, IL17C, TPSD1, ADM, RNF41, ZNF714, ZNF621, ZDHHC8, COTL1, SEC14L2, GTF3C1, ENDOV, DOT1L, TSPYL5, MAPKAP1, KIF1A, YOD1, FXN, EVC,
TXLNG, GGA2, PNMA8B, PLXNA4, INPP5F, CABP7, ARHGEF12, CXCL12, DIPK2B, ORAI2, PLXNA1, DDN, EAF1, ARPIN, ZCCHC24, DEFB132, TRMT10A, TPD52L2, IRX2-DT, GBE1, CDK6, NANOS2, CENPBD1P, NMNAT2, ZNF530,
GPM6A, RHEB, DGCR8, RHPN1, RAB4B, CLN8, CACNA1B, LUC7L, PRAMEF13, SYBU, TAOK2, SERPINB4, CTSH, CTNNA3, CLEC16A, FAM163A, GAREM2, MGAT4A, VTI1A, LZTR1, PPM1H, BBOF1, PREX1, LDB3, FAM135B,
BAK1, BRD9, H6PD, CYP4V2, SLC66A1LP, MORN1, MAPRE1, SEPHS1, BCAR1, APBB2, LPCAT1, GLG1, RALGAPA2, CBX5, RASL10B, PDK4, CLDN15, MACROH2A1, PAQR3, FBXO33, DIP2B, BSG, PVR, ARID4B, AKT1,
WDR1, TMEM161A, SRF, SLC38A12, OR2H1, B3GALT6, PGP, NXNL2, SETD1B, PHF14, CEACAM8, ING1, SLC15A2, CIAO3, TGFA, WASF2, NUDCD3, SKI, HYDIN, MAFK, IPO9, ZBTB49, ATP5MF-PTCD1, ARSA, LRRC8D,
ADAP1, NAV2, HABP4, C1QTNF1, SEC23IP, ADD2, FLT1, STUM, DGKQ, POMT1, AHCYL1, TSPAN11, OSBPL2, PLEKHG7, NUP214, RAP1GAP, SLC22A31, GPR153, NATD1, WHR1, GRIA1, PLA2G2D, SYT2, ZXDC, PSAP,
SOCS6, ILF3, SPON2, YTHDF1, HTT, RFX5, VILL, CYTH3, COL6A2, HMGN4, SCAMP1, MLC1, RTL10, MED15, SLC12A5, MPRIP, PRRG2, TELO2, RUNX1T1, GNAL, MIMS2, ERC1, PLEKHG4B, KIRREL3, ATP2B4,
AEBP2, VPS13D, MEGF9, RAI1, GFPT1, PLCXD3, TCF3, SHQ1, USP31, R3HDM4, CRTAP, OPA3, ADAMTS17, ZNF561, GNL3L, CREB3L2, ATP2C2, PRRT3, NOS1AP, RANBP9, GABRB2, VAPA, DNAJC5, TSPAN9, SLC25A36,
ZBTB40, EDRF1, AACS, DVL1, SENP5, USP43, LMTK2, MELTF, DDX11, RTN4RL1, SOHLH1, HLA-C, AKR7L, MYO18A, SLC12A7, MTMR12, CLIC6, ISG20L2, RNASEK, ADAMTS13, ZFP41, FSCN2, CCDC85C, GIPR, RPS6KA2,
TMEM94, NUFIP2, ZNF597, BCR, C1orf52, BAIAP3, RIMS4, PACRGL, RHBDL3, ACAP3, UCK1, SLC22A3, BCLAF3, CHRNA4, BSPRY, MBOAT2, ADARB1, VIPR2, TMEM237, SEMA6C, SSH1, BABAM2, TENT4A, MRPL30, DERL3,
MEDAG, PRKCB, CSNK1D, UBE2G1, SLC7A6, HECW2, ELOF1, TP53INP2, CIAO2A, KLF13, BMP8B, RAB14, NECAP2, AP1M1, AKNA, NHERF4, SYNRG, CACFD1, IFFO1, SGTB, CCM2, ANAPC1, ARL17A, ADAMTS15, TMEM87B,
MYO1H, ANXA5, CNR1, BCL11B, SPIRE1, RUNDC3A, PLPPR2, TENM1, INO80D, ANTXR2, TMEM132D, SREBF1, OCRL, PARVA, ACTG1, CABLES2, GPR68, SAR1A, MOB2, WFIKKN2, ZDHHC3, CLYBL, ANAPC2, DOK7, MAP1LC3C,
HID1, JRK, CNGB1, PCSK5, EVI2A, CSMD2, LAIR1, DOCK9, KY, EML1, ZMIZ1, PATE3, MAP6, SNX7, LMLN, ENO4, RHOB, ZNF701, FAM43B, TAGAP, ANKRD52, GHDC, ERAP1, ADM2, LRCH4,
NAP1L4, GIT1, ITIH1, AXIN1, GOSR1, PDCD2, DDA1, PRRC1, PHLDA2, TMEM184B, PFKFB4, HOXC11, JAG1, ATP6V0A1, STK11, HRH3, HDAC4, TAFA5, FADD, BMP8A, HSF1, ENTREP1, C11orf86, WDR77, GNA15,
GALNT9, VAMP1, SSTR5, HAP1, SLFN13, CELF5, UNC5CL, JMJD6, MAML3, PLAG1, CCDC174, ANKRD13A, INTS6, KRT78, FNBP1, ABHD8, C1QTNF8, CASKIN1, IRS1, CDC42BPA, PPP2R5C, TOR1AIP2, TMEM181, SLC29A4, GPX8,
ELFN2, COL4A4, PCBD2, GPR6, SCD5, ATMIN, SOX10, MAP7D2, PRSS56, DLG5, AK9, LINC03040, RBM28, NLE1, GATAD2A, PPFIA3, HMGA2, RNF144B, MGRN1, HIC2, FKBP4, RNPC3, FAM50A, STX1A, COL12A1,
POLR2D, PCDH8, SCAF1, TRIM33, PDE4A, MYOM1, ABLIM3, CAMTA2, PHF2, KCNH1, GNPNAT1, ARHGAP36, FAM9A, PPP2R2A, SPATA6, CSGALNACT1, UBFD1, SLC30A6, ARHGEF16, CAMSAP1, TAF1, NOB1, SLC9A8, BRSK1, TRIM37,
ATP2A1, FBXO10, RAPGEF1, VPS37B, SMARCD3, POLDIP3, PIN1, GPRIN3, CLUH, PRPF6, PRPF19, DIO2, GCH1, MXD4, LY6E, KPRP, TMX3, RPRM, IPPK, MCTP2, PSD3, CYP11B1, FAM174B, CUL3, PHLPP2,
TLR7, SMAD4, TRAF3, GAS7, LMX1B, PITPNM3, QKI, CBX6, CYB561D1, FES, CPTP, C1orf21, SORCS2, DENND3, SPOCK2, LRRC8A, ZNF862, MAP3K9, NCK2, PHETA1, SLC45A4, CAB39, ATG2B, TOM1L2, PDE7B,
TTC19, SLC39A3, CD2AP, GANC, QDPR, CLEC2B, FBN3, ULBP2, CYP26B1, PARL, VAV2, GNG7, RS1, TNRC6B, OSBPL5, TMEM132E, ATP5IF1, ARNT2, SH3PXD2B, TLN2, COL1A1, KCNQ4, DLG3, LENG8, PRTG,
RAP1GAP2, NF2, ATPAF1, MMP15, RBM41, ECE2, CD84, EMX1, SNX8, PKHD1, ENO1, CCNF, PLEKHM3, NPVF, SDK2, RPL28, CPPED1, MIS12, DTX1, KCNE1, DIP2C, WNT4, ANKH, EPB41L4A, ADARB2,
NCS1, DNAAF9, MROH5, ABHD2, UTP23, PIGQ, ZDHHC17, STIMATE, RCC2, YEATS2, GLT1D1, CTNS, LMTK1, DNAJC5B, WBP1L, RASD2, KMO, CCNJL, FLT4, ZIC1, PHOX2B, ITGA3, SLC7A5, KCND1, ZNF585A,
FOXK1, GNAT1, PRAMEF14, GPX3, ZNF587, UBALD1, MAPK8IP1, INAFM1, NEDD4L, PRAMEF1, ZBTB10, SH3GL1, ANXA11, CCDC186, ATP9B, MMP2, DUSP28, CAMSAP3, HIPK3, CNBP, CSNK1E, EXOC7, ZNF618, ATP5MJ, SYT6,
PRKAR1B, NABP2, BCL2L11, CNOT6, FA2H, TMEM92, CYBC1, NEO1, GPR55, BOD1, UPF2, LRRC38, USP20, NUAK1, GALNT2, ZMAT3, DBNL, ERG, FAM131C, IGF2, QRSL1, KLHL3, ARC, THRB, VAPB,
SOCS4, GINS4, CELSR1, NOL11, TMEM184A, SRD5A1, TBC1D24, SLC35E1, SIN3B, EXT2, BMERB1, CTDSP1, CPSF6, FAM120C, PCGF3, TANC2, SRGAP3, PDIA2, PACS1, PARD3, AIDA, FOXN3, FOXA3, GLOD4, MLXIP,
PRH2, POLA2, ABCA13, GPAT4, MAPK9, C20orf203, CADM3, ACTBL2, FBXO32, KLK5, MAPK8IP3, NEDD4, RAD23A, BARHL1, EXOG, NAXD, SHISA9, DPH3, MUC20, TOB2, CNOT1, KLHL15, LINC02897, MAP3K4, PDXK,
ERC2, DPY19L3, GOLGA3, OTUD3, SHISAL1, CDC25A, TAOK3, SERINC5, MTHFR, FAM110A, RAB27B, MCF2L, BCL2L13, AAK1, CLDN2, ADGRD1, FHOD3, PRR12, NTRK3, PTCD1, SLC7A14, UBASH3B, CHCHD7, ADAMTS2, CCT2,
JPH3, SLC6A3, CUX1, KCTD12, HABP2, SCN2B, GPR108, DEF8, ATP8A2, PML, MPPED1, PRKAG2, KANK1, FAM167A, SLC35D1, STX1B, HAPLN2, ZNF395, PPP1R1A, TBC1D22A, TSC22D4, BBS5, ZNF555, PHF21A, METTL9,
DENND1A, BTRC, VANGL1, TOLLIP, ID3, ACER1, CLDN19, ZDHHC22, CEMIP, PNMA5, INPP5A, IRF4, LDLRAD4, CDS1, MSI2, WIPF2, GDF2, HK1, RABL3, CTIF, HBEGF, NPR3, LDLR, CES3, POFUT3,
CSK, SC5D, TM9SF3, PLEKHM1, NDUFA10, MYT1L, CYB561, P2RY8, FOXP3, SLK, SH3PXD2A, NRG3, SLC16A3, C5AR1, ST6GALNAC4, KRTAP10-1, PDZK1IP1, TRIM39, GLIS3, PKD1, VPS37A, CNKSR3, BEND3, PHC2, CCDC25,
CDK5R2, RUNX1, ANKDD1A, FOXO3, NDP, RRP15, TP53RK, ZMPSTE24, RIGI, SMAD9, FGFR4, ARRDC3, TRIM46, MYCL, RNF24, GATA4, FSAF1, WHAMM, SPN, ARHGDIG, PROSER2, PRR14L, CCDC127, SLC35F1, PDK3,
ATRN, PPP2R2D, UCK2, ZNF589, MAFG, AP2A2, COX19, JADE1, LANCL3, NCLN, CSNK2A1, LRP2, ROBO4

Gene set: hsa-miR-4462
